GPRASP3 (Homo sapiens): relations recorded in curated interaction databases

GPRASP3 interacts with ANKRD11 (IntAct/BioGRID) [PMID 32296183]; APP (BioGRID) [PMID 21832049]; AQP1 (IntAct/BioGRID) [PMID 32296183]; ATOSB (IntAct/BioGRID) [PMID 32296183]; BEX2 (IntAct/BioGRID) [PMID 32296183]; C2CD6 (IntAct/BioGRID) [PMID 32296183]; CCDC120 (IntAct/BioGRID) [PMID 32296183]; CDC23 (IntAct/BioGRID) [PMID 32296183]; CDC37 (IntAct/BioGRID) [PMID 32296183]; CDCA7L (IntAct/BioGRID) [PMID 32296183]; CT55 (IntAct/BioGRID) [PMID 32296183]; DDX6 (IntAct/BioGRID) [PMID 32296183]; DISC1 (IntAct) [PMID 31413325]; EAF1 (IntAct/BioGRID) [PMID 32296183]; EIF3B (BioGRID) [PMID 32296183]; ENKD1 (IntAct/BioGRID) [PMID 32296183]; FAM124B (IntAct/BioGRID) [PMID 32296183]; FAM161A (IntAct/BioGRID) [PMID 32296183]; FAM90A1 (IntAct/BioGRID) [PMID 32296183]; GAS8 (IntAct/BioGRID) [PMID 32296183]; GEM (IntAct/BioGRID) [PMID 32296183]; GPANK1 (IntAct/BioGRID) [PMID 32296183]; HOXA1 (IntAct/BioGRID) [PMID 32296183]; INO80B (IntAct/BioGRID) [PMID 32296183]; IPO5 (BioGRID/HPRD) [PMID 15034937].
GPRASP3 interacts with IQUB (IntAct/BioGRID) [PMID 32296183]; KLHL38 (IntAct/BioGRID) [PMID 32296183]; L3MBTL2 (IntAct/BioGRID) [PMID 32296183]; LEO1 (IntAct/BioGRID) [PMID 32296183]; LMO1 (IntAct/BioGRID) [PMID 32296183]; LONRF1 (IntAct/BioGRID) [PMID 32296183]; MFAP1 (IntAct/BioGRID) [PMID 32296183]; MISP (IntAct/BioGRID) [PMID 32296183]; MPP1 (IntAct/BioGRID) [PMID 32296183]; MYO15B (BioGRID) [PMID 32296183]; NRIP1 (IntAct/BioGRID) [PMID 32296183]; OTX1 (IntAct/BioGRID) [PMID 32296183]; PALS1 (IntAct/BioGRID) [PMID 32296183]; PHF1 (IntAct/BioGRID) [PMID 32296183]; PNMA5 (IntAct/BioGRID) [PMID 32296183]; POLR1C (IntAct/BioGRID) [PMID 32296183]; PPP2R5E (HPRD) [PMID 15034937]; PRKAB2 (IntAct/BioGRID) [PMID 32296183]; PRPF31 (IntAct/BioGRID) [PMID 32296183]; PTGES3 (BioGRID) [PMID 33961781]; PTPA (BioGRID) [PMID 15034937]; RCOR3 (IntAct/BioGRID) [PMID 32296183]; SCNM1 (IntAct/BioGRID) [PMID 32296183]; SH3KBP1 (IntAct/BioGRID) [PMID 32296183]; SMARCD1 (IntAct/BioGRID) [PMID 32296183].
GPRASP3 interacts with SPANXN2 (IntAct/BioGRID) [PMID 32296183]; SRCAP (IntAct) [PMID 32296183]; TASOR2 (IntAct/BioGRID) [PMID 32296183]; TCEA2 (IntAct/BioGRID) [PMID 32296183]; TEPSIN (IntAct/BioGRID) [PMID 32296183]; THOC1 (IntAct/BioGRID) [PMID 32296183]; TLK1 (IntAct/BioGRID) [PMID 32296183]; TOP3B (IntAct/BioGRID) [PMID 32296183]; TRIM25 (IntAct) [PMID 23853584]; TSGA10IP (IntAct/BioGRID) [PMID 32296183]; TXN2 (IntAct/BioGRID) [PMID 32296183]; USP2 (IntAct/BioGRID) [PMID 32296183]; USP20 (BioGRID) [PMID 32296183]; ZNF417 (IntAct/BioGRID) [PMID 32296183].